Solanum lyratum: curated Gene Ontology annotations
Source: UniProt-GOA
Evidence codes: NAS non-traceable author statement; TAS traceable author statement

chloroplast (cellular component, GO:0009507)
- P83583 (Ferredoxin): located in, TAS PMID:12620316

ferredoxin metabolic process (biological process, GO:0006124)
- P83583: involved in, TAS PMID:12620316

electron transfer activity (molecular function, GO:0009055)
- P83583: enables, TAS PMID:12620316

ferrous iron binding (molecular function, GO:0008198)
- P83583: enables, NAS PMID:12620316
